Disease: methylmalonic acidemia due to transcobalamin receptor defect
Species: Rattus norvegicus
Database: Rat Genome Database disease ontology annotations
Description: A methylmalonic acidemia characterized by autosomal recessive inheritance of low uptake of transcobalamin-bound cobalamin, but normal conversion to adenosylcobalamin and methylcobalamin and that has material basis in mutation in the CD320 gene.
Identifier: DOID:0060741
Synonyms: MATR; methylmalonic acidemia, TCblR type; methylmalonic aciduria due to transcobalamin receptor defect; methylmalonic aciduria, transient, due to transcobalamin receptor defect
Parent terms: is a methylmalonic acidemia
Evidence codes: ISO sequence orthology; ISS sequence or structural similarity

Genes annotated directly (1):
- Cd320 (CD320 molecule): ISO from OMIM; ISO from ClinVar PMID:17576681; ISS from MouseDO
